disease of cellular proliferation
Rattus norvegicus, Rat Genome Database disease ontology annotations

A disease that is characterized by abnormally rapid cell division.

Identifier: DOID:14566
Synonyms: cell process disease; malignancies; malignancy; neoplasia; neoplasias; neoplasm
Parent terms: is a disease
Child terms with annotated genes: pre-malignant neoplasm (310); benign neoplasm (12080); X-linked immunodeficiency with magnesium defect, Epstein-Barr virus infection, and neoplasia (1); cancer (15488); Radiation-Induced Neoplasms (2); Multiple Primary Neoplasms (33); Tumor Predisposition Syndrome (7); Neoplasms by Histologic Type (15071); Experimental Neoplasms (517); Cutaneous Telangiectasia and Cancer Syndrome, Familial (1); Neoplasms by Site (15529); Neoplasms, Second Primary (7); Hereditary Neoplastic Syndromes (615); Neoplastic Pregnancy Complications (18); Paraneoplastic Syndromes (29); Cysts (322); Neoplasms, Hormone-Dependent (3); Neoplastic Processes (749)
Further genes annotated only to more specific terms: 15344
Evidence codes: IMP mutant phenotype; ISO sequence orthology; NAS non-traceable author statement

Genes annotated directly (328):
- Abcb1a: ISO from CTD PMID:22269388
- Abcc6: ISO from ClinVar PMID:10811882
- Actb: ISO from ClinVar PMID:35101336
- Actg1: ISO from ClinVar PMID:35101336
- Adamts2: ISO from ClinVar PMID:25741868
- Ahr: ISO from CTD PMID:22037238
- Akr1b10 (aldo-keto reductase family 1 member B10): ISO from CTD PMID:17329238
- Akt1: ISO from ClinVar PMID:17611497
- Akt2: ISO from ClinVar PMID:35101336
- Alk: ISO from ClinVar PMID:21838707
- Amer1 (APC membrane recruitment protein 1): ISO from ClinVar PMID:19079258
- Apc: ISO from ClinVar PMID:10077047
- Ar: ISO from ClinVar PMID:1430233
- Arhgap45: ISO from CTD PMID:19096014
- Arid1a: ISO from ClinVar PMID:23097632
- Arid1b (AT-rich interaction domain 1B): ISO from ClinVar PMID:25741868
- Arid2: ISO from ClinVar PMID:32071245
- Asip: ISO from CTD PMID:1473152
- Asxl1: ISO from ClinVar PMID:20880116
- Atf2: ISO from CTD PMID:23591579
- Atm: IMP PMID:27895165; IMP PMID:28007901; ISO from ClinVar PMID:16603769; 1 more
- Atm<em1Kyo>: IMP PMID:28007901
- Atm<m1Kyo>: IMP PMID:27895165
- Atr: ISO from ClinVar PMID:35101336
- Atrx: ISO from ClinVar PMID:23249563
- Axin1: ISO from ClinVar PMID:35101336
- Axin2: ISO from ClinVar PMID:25741868
- B2m: ISO from ClinVar PMID:12958308
- Bap1: ISO from ClinVar PMID:25741868
- Bard1: ISO from ClinVar PMID:20077502
- Bcl10: ISO from ClinVar PMID:35101336
- Bcl2 (BCL2, apoptosis regulator): ISO from ClinVar PMID:29020630
- Bcl7a: ISO from ClinVar PMID:35101336
- Bcor: ISO from ClinVar PMID:35101336
- Bcorl1: ISO from ClinVar PMID:35101336
- Birc3: ISO from ClinVar PMID:17692804
- Birc6: ISO from CTD PMID:18239605
- Bmpr1a: ISO from ClinVar PMID:11536076
- Braf: ISO from ClinVar PMID:12068308
- Brca1: ISO from ClinVar PMID:12698193; ISO from CTD PMID:15520196
- Brca2: ISO from ClinVar PMID:14647210
- Brip1: ISO from ClinVar PMID:17576681
- Btg1: ISO from ClinVar PMID:35101336
- Btg2: ISO from ClinVar PMID:35101336
- Btk: ISO from ClinVar PMID:35101336
- Capn1: ISO from CTD PMID:19266085
- Card11: ISO from ClinVar PMID:1832341
- Casp8: ISO from ClinVar PMID:15531912
- Cat: ISO from CTD PMID:21854796
- Cbfb: ISO from ClinVar PMID:23175372
- Ccnd1: ISO from ClinVar PMID:27713153
- Ccnd3: ISO from ClinVar PMID:22885699
- Ccne1: ISO from ClinVar PMID:35101336
- Cd70: ISO from ClinVar PMID:35101336
- Cd79b: ISO from ClinVar PMID:28619981
- Cdh1: ISO from ClinVar PMID:10037790
- Cdk12 (cyclin-dependent kinase 12): ISO from ClinVar PMID:25712099
- Cdkn1a: ISO from ClinVar PMID:35101336
- Cdkn1b: ISO from ClinVar PMID:35101336
- Cdkn2a: ISO from ClinVar PMID:10491434; ISO from CTD PMID:11544531
- Cdkn2c: ISO from ClinVar PMID:35101336
- Chek2: ISO from ClinVar PMID:10617473
- Cic: ISO from ClinVar PMID:21817013
- Cited2: ISO from CTD PMID:21660965
- Crebbp: ISO from ClinVar PMID:21390126
- Csf1r: ISO from CTD PMID:1390197
- Csf2: ISO PMID:21537082
- Ctcf: ISO from ClinVar PMID:35101336
- Ctnnb1: ISO from ClinVar PMID:10213482
- Ddx3x: ISO from ClinVar PMID:25382417
- Dicer1 (dicer 1 ribonuclease III): ISO from ClinVar PMID:17923214
- Dis3: ISO from ClinVar PMID:20531386
- Dkc1: ISO PMID:12522253
- Dlc1: ISO from CTD PMID:21455586
- Dnajc10: ISO from CTD PMID:17353921
- Dnmt1: ISO from ClinVar PMID:35101336
- Dnmt3a: ISO from ClinVar PMID:23849776
- Dtx1: ISO from ClinVar PMID:25171927
- E2f1: ISO from CTD PMID:29464002
- Ebf1: ISO from ClinVar PMID:19996307
- Eed: ISO from ClinVar PMID:24457600
- Egfr: ISO from ClinVar PMID:15118073
- Egr2: ISO from ClinVar PMID:28492532
- Eif1ax: ISO from ClinVar PMID:30420357
- Enox2: ISO from CTD PMID:20518072
- Ep300: ISO from ClinVar PMID:28970362
- Epha2 (Eph receptor A2): ISO from CTD PMID:21479221
- Epha3: ISO from ClinVar PMID:35101336
- Erbb2: NAS PMID:12610629; ISO from ClinVar PMID:12798140
- Erbb3: ISO from ClinVar PMID:23680147
- Ercc1: ISO from CTD PMID:23203453
- Ercc2: ISO from ClinVar PMID:24728327
- Ercc3: ISO from ClinVar PMID:16947863
- Ercc4 (ERCC excision repair 4, endonuclease catalytic subunit): ISO from ClinVar PMID:23623389
- Esr1: ISO from ClinVar PMID:24055055
- Etv6: ISO from ClinVar PMID:22162831
- Ext1: ISO from ClinVar PMID:25741868
- Ezh2: ISO from ClinVar PMID:21078963
- Fancc: ISO from ClinVar PMID:35101336
- Fancf: ISO from ClinVar PMID:17082180 | susceptibility, ISO PMID:21915857
- Fanci: ISO from ClinVar PMID:35101336
- Fancl: ISO from ClinVar PMID:35101336
- Fas: ISO from ClinVar PMID:19118384
- Fasn: ISO from CTD PMID:20373869
- Fat1: ISO from ClinVar PMID:25741868
- Fat4: ISO from ClinVar PMID:35101336
- Fbxw7: ISO from ClinVar PMID:27247421
- Fgf16: ISO from ClinVar PMID:35101336
- Fgf21: ISO from ClinVar PMID:35101336
- Fgfr2: ISO from ClinVar PMID:10067911
- Fgfr3: ISO from ClinVar PMID:11157491
- Fgfr4: ISO from ClinVar PMID:19809159
- Flcn: ISO from ClinVar PMID:12204536
- Flt4: ISO from ClinVar PMID:35101336
- Foxa1: ISO from ClinVar PMID:32888433
- Foxo1: ISO from ClinVar PMID:29721381
- Gata2: ISO from ClinVar PMID:27389056
- Gata3: ISO from ClinVar PMID:23435732
- Glmn: ISO from ClinVar PMID:25741868
- Glp1r: ISO from CTD PMID:23471186
- Gna11: ISO from ClinVar PMID:35101336
- Gna13: ISO from ClinVar PMID:35101336
- Gnai2: ISO from ClinVar PMID:35101336
- Gnaq: ISO from ClinVar PMID:23656586
- Gnas (GNAS complex locus): ISO from ClinVar PMID:35101336
- Gpr55: ISO from CTD PMID:27423937
- Gpx3: ISO from CTD PMID:21684681
- Grin2a: ISO from ClinVar PMID:23933819
- Gsto1: ISO from CTD PMID:21899313
- Gstt1: ISO from CTD PMID:25325283
- H3f3b: ISO from ClinVar PMID:31515627
- Hck: ISO from CTD PMID:33617879
- Hgf (hepatocyte growth factor): ISO from ClinVar PMID:35101336
- Hmga2: ISO from CTD PMID:18413806
- Hnf1a: ISO from ClinVar PMID:12574234
- Hsf1: ISO from CTD PMID:22885793
- Id1: ISO from CTD PMID:16966095
- Id3: ISO from ClinVar PMID:22885699
- Idh1 (isocitrate dehydrogenase (NADP(+)) 1): ISO from ClinVar PMID:19228619
- Idh2: ISO from ClinVar PMID:19228619
- Ifng: ISO PMID:21537082
- Igf1r: ISO from ClinVar PMID:35101336
- Ikzf1: ISO from ClinVar PMID:31057532
- Il18: ISO from CTD PMID:21273262
- Il1b: ISO from CTD PMID:22467534
- Il2: ISO from CTD PMID:12579325
- Il3: ISO PMID:21537082
- Il7r: ISO from ClinVar PMID:21536738
- Ino80 (INO80 complex ATPase subunit): ISO from ClinVar PMID:35101336
- Inpp4a: ISO from ClinVar PMID:35101336
- Irf8: ISO from ClinVar PMID:35101336
- Irs4: ISO from ClinVar PMID:35101336
- Jak3: ISO from ClinVar PMID:25741868
- Kcnh2: ISO from CTD PMID:24830940
- Kdm5c: ISO from ClinVar PMID:35101336
- Kdm6a (lysine demethylase 6A): ISO from ClinVar PMID:16199547; ISO from CTD PMID:19330029
- Kdr: ISO from ClinVar PMID:25031014
- Keap1: ISO from ClinVar PMID:17020408
- Kit: ISO from ClinVar PMID:23020152
- Klf2: ISO from ClinVar PMID:25283840
- Klhl14: ISO from ClinVar PMID:35101336
- Klhl6: ISO from ClinVar PMID:35101336
- Kmt2b: ISO from ClinVar PMID:35101336
- Kmt2c: ISO from ClinVar PMID:21853109
- Kmt2d: ISO from ClinVar PMID:25741868
- Kras: ISO from CTD PMID:10673434; ISO from ClinVar PMID:11668624
- Lats1 (large tumor suppressor kinase 1): ISO from ClinVar PMID:35101336
- Lcn2 (lipocalin 2): ISO from CTD PMID:17114340
- Lin28a: ISO from CTD PMID:19483683
- Lin28b: ISO from CTD PMID:19483683
- Lrp1b: ISO from ClinVar PMID:31164891
- Ltb: ISO from ClinVar PMID:35101336
- Ltf: ISO from CTD PMID:16640825
- Lyn: ISO from ClinVar PMID:35101336
- Lztr1: ISO from ClinVar PMID:23917401
- Map2k1: ISO from ClinVar PMID:18632602
- Map2k4: ISO from ClinVar PMID:35101336
- Mapk1: ISO from ClinVar PMID:16273204
- Marveld1: ISO from CTD PMID:31205918
- Max: ISO from ClinVar PMID:1730412
- Mdm2: ISO from ClinVar PMID:15550242; ISO from ClinVar PMID:16199547
- Mecom: ISO from ClinVar PMID:25741868
- Men1: ISO from ClinVar PMID:16951149
- Mga: ISO from ClinVar PMID:23039309
- Mir129-2: ISO from CTD PMID:29212414
- Mlh1: ISO from ClinVar PMID:10495924; ISO from ClinVar PMID:14517962
- Mlh3: ISO from ClinVar PMID:35101336
- Mre11: ISO from ClinVar PMID:10612394
- Msh2: ISO from ClinVar PMID:17531815
- Msh3: ISO from ClinVar PMID:25741868
- Msh6 (mutS homolog 6): ISO from ClinVar PMID:24033266
- Msln: ISO from CTD PMID:23277285
- Mtor: ISO from ClinVar PMID:24631838
- Myc: ISO from CTD PMID:11559025; ISO from ClinVar PMID:21163964
- Myd88 (MYD88, innate immune signal transduction adaptor): ISO from ClinVar PMID:35101336
- Myh8 (myosin heavy chain 8): ISO PMID:15282353
- Nacc1: ISO from CTD PMID:31101655
- Nat1: ISO from CTD PMID:11505221
- Nbn: ISO from ClinVar PMID:35101336
- Nceh1: ISO from CTD PMID:32171938
- Nf1: ISO from ClinVar PMID:10678181
- Nf2: ISO from ClinVar PMID:16199547
- Nfe2l2: ISO from ClinVar PMID:18757741
- Nfkbia: ISO from ClinVar PMID:27647909
- Nfkbie: ISO from ClinVar PMID:35101336
- Nos3: ISO from CTD PMID:18344980
- Notch1 (notch receptor 1): ISO from ClinVar PMID:11003647
- Notch2 (notch receptor 2): ISO from ClinVar PMID:15897231
- Notch3: ISO from ClinVar PMID:35101336
- Nqo1: ISO from CTD PMID:8375015
- Nras: ISO from ClinVar PMID:10821536
- Nrg1: ISO from ClinVar PMID:35101336
- Ntrk1: ISO from ClinVar PMID:26546295
- Ntrk2: ISO from ClinVar PMID:35101336
- Ntrk3: ISO from ClinVar PMID:35101336
- Ocln: ISO from CTD PMID:16982755
- Osbpl10 (oxysterol binding protein-like 10): ISO from ClinVar PMID:35101336
- Palb2: ISO from ClinVar PMID:24141787
- Pbrm1: ISO from ClinVar PMID:28082722
- Pcm1 (pericentriolar material 1): ISO from ClinVar PMID:35101336
- Pdgfra: ISO from ClinVar PMID:15928335
- Pdgfrb: ISO from ClinVar PMID:35101336
- Pdia3: ISO from CTD PMID:17353921
- Pik3ca: ISO from ClinVar PMID:15016963
- Pik3cb: ISO from ClinVar PMID:27147599
- Pik3cg: ISO from ClinVar PMID:33661099
- Pik3r1: ISO from ClinVar PMID:17932254
- Pim1: ISO from ClinVar PMID:35101336
- Plaur: ISO PMID:14595671; ISO from CTD PMID:22261521
- Plekhs1: ISO from CTD PMID:25261935
- Pms2: ISO from ClinVar PMID:12697830
- Pold1: ISO from ClinVar PMID:25741868
- Pole: ISO from ClinVar PMID:25741868
- Pot1: ISO from ClinVar PMID:24686849
- Ppara: ISO from CTD PMID:17405874
- Pparg: ISO from ClinVar PMID:30651555
- Ppp2r1a: ISO from ClinVar PMID:27485451
- Ppt1 (palmitoyl-protein thioesterase 1): ISO from CTD PMID:30442709
- Prdm1: ISO from ClinVar PMID:35101336
- Prex2: ISO from ClinVar PMID:22622578
- Prkdc: ISO from ClinVar PMID:35101336
- Ptch1: ISO from ClinVar PMID:16301862
- Pten: ISO from ClinVar PMID:10232405
- Ptgs2: ISO from CTD PMID:20155627
- Ptpn1: ISO from ClinVar PMID:35101336
- Ptpn11: ISO from ClinVar PMID:11704759
- Ptpn6: ISO from ClinVar PMID:35101336
- Ptprd: ISO from ClinVar PMID:19478061
- Ptprs: ISO from ClinVar PMID:35101336
- Ptprt: ISO from ClinVar PMID:35101336
- Rac1: ISO from ClinVar PMID:25056119
- Rad17 (RAD17 checkpoint clamp loader component): ISO from ClinVar PMID:35101336
- Rad21: ISO from ClinVar PMID:35101336
- Rad50: ISO from ClinVar PMID:35101336
- Rad51b: ISO from ClinVar PMID:35101336
- Rad51c: ISO from ClinVar PMID:35101336
- Rad52: ISO from ClinVar PMID:35101336
- Rad54l: ISO PMID:10362365
- Ranbp2: ISO from ClinVar PMID:35101336
- Rara: ISO from ClinVar PMID:35101336
- Rb1: ISO from ClinVar PMID:10486322
- Rbm10: ISO from ClinVar PMID:26853560
- Ret: ISO from ClinVar PMID:27496134
- Rev3l: ISO from ClinVar PMID:29307819
- Rhoa: ISO from ClinVar PMID:24413737
- Rhoh (ras homolog family member H): ISO from ClinVar PMID:35101336
- Rictor: ISO from ClinVar PMID:35101336
- Rnf43 (ring finger protein 43): ISO from ClinVar PMID:26350900
- Ros1: ISO from ClinVar PMID:35101336
- S1pr2: ISO from ClinVar PMID:35101336
- Samhd1: ISO from ClinVar PMID:34976810
- Sdha: ISO from ClinVar PMID:25741868
- Setd1b: ISO from ClinVar PMID:35101336
- Setd2 (SET domain containing 2, histone lysine methyltransferase): ISO from ClinVar PMID:24852293
- Setd5 (SET domain containing 5): ISO from ClinVar PMID:35101336
- Sf3b1: ISO from ClinVar PMID:23313955
- Skp2: ISO from CTD PMID:18451165
- Slc5a5: ISO from CTD PMID:15522214
- Smad2: ISO from ClinVar PMID:23139211
- Smad3: ISO from ClinVar PMID:16828225
- Smad4: ISO from ClinVar PMID:10441006
- Smarca1: ISO from ClinVar PMID:35101336
- Smarca4: ISO from ClinVar PMID:29323272
- Smo: ISO from ClinVar PMID:25759019
- Snrpb2 (small nuclear ribonucleoprotein polypeptide B2): ISO PMID:18519667
- Socs1: ISO from ClinVar PMID:19734449
- Sod2: ISO from CTD PMID:11165872; ISO PMID:14679299
- Sox9: ISO from ClinVar PMID:10446171
- Spen: ISO from ClinVar PMID:25741868
- Spop: ISO from ClinVar PMID:23559371
- Spp1: ISO PMID:15776015
- Srf: ISO from CTD PMID:17116645
- Sst: ISO from CTD PMID:21692635
- Stag2: ISO from ClinVar PMID:21852505
- Stat3: ISO from ClinVar PMID:22591296
- Stat5b: ISO from ClinVar PMID:24573384
- Stat6: ISO from ClinVar PMID:16213149
- Stk11: ISO from ClinVar PMID:15188174
- Suz12: ISO from ClinVar PMID:35101336
- Tbl1xr1: ISO from ClinVar PMID:35101336
- Tbx3: ISO from ClinVar PMID:35101336
- Tenm4: ISO from ClinVar PMID:35101336
- Tert (telomerase reverse transcriptase): ISO from ClinVar PMID:23348503; ISO from CTD PMID:25261935
- Tfpi: ISO PMID:11864704
- Tgfbr1: ISO from ClinVar PMID:16199547
- Tgfbr2: ISO from ClinVar PMID:15731757
- Tmsb4x: ISO from ClinVar PMID:35101336
- Tnfaip3 (TNF alpha induced protein 3): ISO from ClinVar PMID:19412164
- Tnfrsf10b: ISO from CTD PMID:19652058
- Tnfrsf14: ISO from ClinVar PMID:35101336
- Top1: ISO from CTD PMID:11598410
- Tp53: ISO from ClinVar PMID:10089074; ISO from ClinVar PMID:10411893; ISO from ClinVar PMID:30630526 | onset, IMP PMID:22917926
- Traf2: ISO from ClinVar PMID:35101336
- Trpv1: ISO from CTD PMID:21349818
- Tsc1: ISO from ClinVar PMID:10227394
- Tsc2: ISO from ClinVar PMID:10735580
- U2af1: ISO from ClinVar PMID:25267526
- Vav1 (vav guanine nucleotide exchange factor 1): ISO from ClinVar PMID:35101336
- Vdr: ISO from CTD PMID:10389917
- Vegfa (vascular endothelial growth factor A): ISO from CTD PMID:18494554
- Vhl: ISO from ClinVar PMID:10567493
- Wdr74: ISO from CTD PMID:25261935
- Wrap53: ISO from ClinVar PMID:25741868
- Xbp1 (X-box binding protein 1): ISO from ClinVar PMID:35101336
- Xpo1: ISO from ClinVar PMID:27312238
- Yy1: ISO from CTD PMID:22467534
- Zeb2: ISO from ClinVar PMID:35101336
- Zfhx3: ISO from ClinVar PMID:35101336
